Organism: Homo sapiens
Source: Enrichr library HuBMAP ASCT plus B augmented w RNAseq Coexpression
Set type: marker genes of a cell type
Resource: https://hubmapconsortium.github.io/ccf-asct-reporter/

Genes (85):
- ABCA7 (ATP binding cassette subfamily A member 7)
- ADGB (androglobin)
- AMN (amnion associated transmembrane protein)
- ANO9 (anoctamin 9)
- AP1G2 (adaptor related protein complex 1 subunit gamma 2)
- AQP8 (aquaporin 8)
- ARHGAP27 (Rho GTPase activating protein 27)
- B3GALT4 (beta-1,3-galactosyltransferase 4)
- B3GNT7 (UDP-GlcNAc:betaGal beta-1,3-N-acetylglucosaminyltransferase 7)
- BEST2 (bestrophin 2)
- BEST4 (bestrophin 4)
- C10orf95 (chromosome 10 open reading frame 95)
- C22orf15 (chromosome 22 open reading frame 15)
- CAPN10 (calpain 10)
- CAPS (calcyphosine)
- CCDC17 (coiled-coil domain containing 17)
- CFAP100 (cilia and flagella associated protein 100)
- CFAP73 (cilia and flagella associated protein 73)
- CFAP99 (cilia and flagella associated protein 99)
- CHKB (choline kinase beta)
- CHP2 (calcineurin like EF-hand protein 2)
- CLUHP3 (CLUH pseudogene 3)
- CNGA4 (cyclic nucleotide gated channel subunit alpha 4)
- CROCC (ciliary rootlet coiled-coil, rootletin)
- CROCC2 (ciliary rootlet coiled-coil, rootletin family member 2)
- DNAH1 (dynein axonemal heavy chain 1)
- DNAI2 (dynein axonemal intermediate chain 2)
- DNAJB13 (DnaJ heat shock protein family (Hsp40) member B13)
- DRC12 (dynein regulatory complex subunit 12 homolog)
- DRC3 (dynein regulatory complex subunit 3)
- ELMO3 (engulfment and cell motility 3)
- ERN2 (endoplasmic reticulum to nucleus signaling 2)
- FABP2 (fatty acid binding protein 2)
- FAM3D (FAM3 metabolism regulating signaling molecule D)
- FCGBP (Fc gamma binding protein)
- FUT3 (fucosyltransferase 3 (Lewis blood group))
- GIPR (gastric inhibitory polypeptide receptor)
- GOLGA2P5 (GOLGA2 pseudogene 5)
- GPA33 (glycoprotein A33)
- GPR35 (G protein-coupled receptor 35)
- GSDMB (gasdermin B)
- GUCA2A (guanylate cyclase activator 2A)
- HHLA2 (HHLA2 member of B7 family)
- KRTCAP3 (keratinocyte associated protein 3)
- LDLRAD1 (low density lipoprotein receptor class A domain containing 1)
- LGALS9B (galectin 9B)
- LGALS9C (galectin 9C)
- LMNTD2 (lamin tail domain containing 2)
- LPCAT4 (lysophosphatidylcholine acyltransferase 4)
- LRRC56 (leucine rich repeat containing 56)
- MEP1A (meprin A subunit alpha)
- MFSD6L (major facilitator superfamily domain containing 6 like)
- MROH3P (maestro heat like repeat family member 3, pseudogene)
- MS4A12 (membrane spanning 4-domains A12)
- MS4A8 (membrane spanning 4-domains A8)
- MUC20 (mucin 20, cell surface associated)
- MYO1A (myosin IA)
- NAALADL1 (N-acetylated alpha-linked acidic dipeptidase like 1)
- NHERF4 (NHERF family PDZ scaffold protein 4)
- NHLRC4 (NHL repeat containing 4)
- OSBPL7 (oxysterol binding protein like 7)
- PLA2G10 (phospholipase A2 group X)
- PPP1R14D (protein phosphatase 1 regulatory inhibitor subunit 14D)
- PYY (peptide YY)
- REC8 (REC8 meiotic cohesin complex component)
- RETNLB (resistin like beta)
- SACK1E (scaffolding CK1 anchoring protein E)
- SAP25 (Sin3A associated protein 25)
- SAXO4 (stabilizer of axonemal microtubules 4)
- SLC23A1 (solute carrier family 23 member 1)
- SLC25A47P1 (solute carrier family 25 member 47 pseudogene 1)
- SLC9A3 (solute carrier family 9 member A3)
- SMIM22 (small integral membrane protein 22)
- SMPD3 (sphingomyelin phosphodiesterase 3)
- SPMIP6 (sperm microtubule inner protein 6)
- ST6GALNAC1 (ST6 N-acetylgalactosaminide alpha-2,6-sialyltransferase 1)
- TJP3 (tight junction protein 3)
- TMEM190 (transmembrane protein 190)
- TMIGD1 (transmembrane and immunoglobulin domain containing 1)
- TTC21A (tetratricopeptide repeat domain 21A)
- TTC22 (tetratricopeptide repeat domain 22)
- UCN3 (urocortin 3)
- VILL (villin like)
- VWA7 (von Willebrand factor A domain containing 7)
- ZMYND10 (zinc finger MYND-type containing 10)

Gene set: Absorptive (id:32)
